# anterior/posterior pattern specification

Organism: Mus musculus
Source: Gene Ontology annotations
Aspect: biological process
Evidence codes: IBA biological aspect of ancestor; IDA direct assay; IEA electronic annotation; IGI genetic interaction; IMP mutant phenotype; ISO sequence orthology

The regionalization process in which specific areas of cell differentiation are determined along the anterior-posterior axis. The anterior-posterior axis is defined by a line that runs from the head or mouth of an organism to the tail or opposite end of the organism.

Genes annotated directly (114):
- Hnf1b (HNF1 homeobox B): acts upstream of or within, IMP (occurs in rhombomere 4) PMID:15872003; IMP (occurs in rhombomere 5) PMID:15872003
- Hoxb7 (homeobox B7): acts upstream of or within, IGI with Hoxb1 (occurs in vertebral column) PMID:10885747; IGI with Hoxb2 (occurs in vertebral column) PMID:10885747; IGI with Hoxb3 (occurs in vertebral column) PMID:10885747; IGI with Hoxb4 (occurs in vertebral column) PMID:10885747; 6 more | involved in, IBA; IEA
- Hoxb6 (homeobox B6): acts upstream of or within, IGI with Hoxb1 (occurs in vertebral column) PMID:10885747; IGI with Hoxb2 (occurs in vertebral column) PMID:10885747; IGI with Hoxb3 (occurs in vertebral column) PMID:10885747; IGI with Hoxb4 (occurs in vertebral column) PMID:10885747; 28 more | involved in, IBA; IEA
- Wnt3a (WNT family member 3A): acts upstream of or within, IDA (occurs in central nervous system) PMID:15148409
- Cdx2 (caudal type homeobox 2): acts upstream of or within, IGI with Cdx4 (occurs in embryo) PMID:19853565 | involved in, IEA
- Tbx1 (T-box 1): acts upstream of or within, IMP (occurs in otocyst) PMID:15084464; IGI with Crkl (occurs in 1st branchial pouch) PMID:16399080; IGI with Crkl (occurs in 2nd branchial pouch) PMID:16399080; IGI with Crkl (occurs in 3rd branchial pouch) PMID:16399080; 1 more
- Hoxa6 (homeobox A6): acts upstream of or within, IGI with Hoxb6 (occurs in rib) PMID:17626057; IGI with Hoxb6 (occurs in sternum) PMID:17626057; IGI with Hoxb6 (occurs in C6 vertebra) PMID:17626057; IGI with Hoxb6 (occurs in C7 vertebra) PMID:17626057; 17 more | involved in, IBA; IEA
- Nodal (nodal growth differentiation factor): acts upstream of or within, IMP PMID:11311163; IMP (occurs in embryo) PMID:11418863; IMP (occurs in embryo) PMID:15004567; IMP (occurs in epiblast) PMID:15302604; 2 more
- T (brachyury, T-box transcription factor T): acts upstream of or within, IMP (occurs in tail) PMID:15384171
- Hoxa11 (homeobox A11): acts upstream of or within, IGI with Hoxc11 (occurs in pelvic girdle skeleton) PMID:12869760; IGI with Hoxc11 (occurs in sacral vertebra) PMID:12869760; IGI with Hoxd11 (occurs in pelvic girdle skeleton) PMID:12869760; IGI with Hoxd11 (occurs in sacral vertebra) PMID:12869760 | involved in, IEA
- Hoxc11 (homeobox C11): acts upstream of or within, IGI with Hoxa11 (occurs in pelvic girdle skeleton) PMID:12869760; IGI with Hoxa11 (occurs in sacral vertebra) PMID:12869760; IGI with Hoxd11 (occurs in pelvic girdle skeleton) PMID:12869760; IGI with Hoxd11 (occurs in sacral vertebra) PMID:12869760 | involved in, IEA
- Alx1 (ALX homeobox 1): acts upstream of or within, IGI with Alx4 (occurs in hand) PMID:9847249; IGI with Alx4 (occurs in foot) PMID:9847249
- Bptf (bromodomain PHD finger transcription factor): acts upstream of or within, IMP (occurs in ectoplacental cone) PMID:18794365; IMP (occurs in embryo) PMID:18974875
- Hoxd11 (homeobox D11): acts upstream of or within, IGI with Hoxa11 (occurs in pelvic girdle skeleton) PMID:12869760; IGI with Hoxa11 (occurs in sacral vertebra) PMID:12869760; IGI with Hoxc11 (occurs in pelvic girdle skeleton) PMID:12869760; IGI with Hoxc11 (occurs in sacral vertebra) PMID:12869760 | involved in, IEA
- Hoxb4 (homeobox B4): acts upstream of or within, IGI with Hoxb2 (occurs in vertebral column) PMID:10885747; IGI with Hoxb3 (occurs in vertebral column) PMID:10885747; IGI with Hoxb5 (occurs in vertebral column) PMID:10885747; IGI with Hoxb6 (occurs in vertebral column) PMID:10885747; 6 more | involved in, IBA; IEA
- Kmt2a (lysine (K)-specific methyltransferase 2A): acts upstream of or within, IGI with Sf3b1 (occurs in axial skeleton) PMID:15741318; IMP (occurs in embryo) PMID:16618927
- Btg2 (BTG anti-proliferation factor 2): acts upstream of or within, IMP (occurs in thoracic vertebral cartilage condensation) PMID:15542835; IMP (occurs in tail vertebral pre-cartilage condensation) PMID:15542835
- Lrp6 (low density lipoprotein receptor-related protein 6): acts upstream of or within, IGI with Lrp5 (occurs in primitive streak) PMID:15142971; IMP PMID:16126904; IMP (occurs in tail) PMID:19795512
- Foxa2 (forkhead box A2): acts upstream of or within, IGI with Lhx1 (occurs in epiblast) PMID:10498685
- Hoxd13 (homeobox D13): acts upstream of or within, IMP (occurs in sacral vertebra) PMID:8106170
- Barx1 (BarH-like homeobox 1): acts upstream of or within, IMP (occurs in alimentary system) PMID:17855428
- Hoxa4 (homeobox A4): acts upstream of or within, IGI with Hoxb4 (occurs in cervical vertebra) PMID:7628700; IGI with Hoxd4 (occurs in cervical vertebra) PMID:7628700; IMP (occurs in cervical vertebra) PMID:7918106 | involved in, IBA; IEA
- Nr2f2 (nuclear receptor subfamily 2, group F, member 2): acts upstream of or within, IMP (occurs in stomach) PMID:15829524
- Hoxd9 (homeobox D9): acts upstream of or within, IGI with Hoxd10 (occurs in sacral vertebra) PMID:10642795; IGI with Hoxa9 (occurs in rib) PMID:17626057; IGI with Hoxa9 (occurs in sternum) PMID:17626057; IGI with Hoxa9 (occurs in L1 vertebra) PMID:17626057; 19 more | involved in, IBA; IEA
- Ctnnbip1 (catenin beta interacting protein 1): acts upstream of or within, IMP (occurs in future brain) PMID:15148409
- Acvr2a (activin receptor IIA): acts upstream of or within, IGI with Acvr2b PMID:10452853; IGI with Acvr2b (occurs in head paraxial mesenchyme) PMID:16991118; IGI with Acvr2b (occurs in trunk paraxial mesenchyme) PMID:16991118
- Sf3b1 (splicing factor 3b, subunit 1): acts upstream of or within, IGI with Kmt2a PMID:15741318; IGI with Pcgf2 PMID:15741318
- Hipk1 (homeodomain interacting protein kinase 1): acts upstream of or within, IGI with Hipk2 (occurs in neural tube) PMID:16537918; IGI with Hipk2 (occurs in rhombomere 6) PMID:16537918
- Pax6 (paired box 6): acts upstream of or within, IMP (occurs in cerebral cortex) PMID:12196586; IGI with Emx2 (occurs in future midbrain) PMID:15917450; IGI with Emx2 (occurs in future forebrain) PMID:15917450
- Hoxa2 (homeobox A2): acts upstream of or within, IMP (occurs in future hindbrain) PMID:9367425 | involved in, IEA
- Bmpr1a (bone morphogenetic protein receptor, type 1A): acts upstream of or within, IMP (occurs in neural ectoderm) PMID:15136140
- Lrp5 (low density lipoprotein receptor-related protein 5): acts upstream of or within, IGI with Lrp6 (occurs in primitive streak) PMID:15142971
- Cyp26c1 (cytochrome P450, family 26, subfamily c, polypeptide 1): acts upstream of or within, IGI with Cyp26a1 PMID:17067568
- Hoxa1 (homeobox A1): acts upstream of or within, IGI with Hoxb1 (occurs in future hindbrain) PMID:10529420; IMP (occurs in rhombomere 3) PMID:15367676; IMP (occurs in rhombomere 4) PMID:15367676; IMP (occurs in rhombomere 5) PMID:15367676
- Tcf15 (transcription factor 15): acts upstream of or within, IMP PMID:8955271
- Hoxb2 (homeobox B2): acts upstream of or within, IGI with Hoxb1 (occurs in vertebral column) PMID:10885747; IGI with Hoxb3 (occurs in vertebral column) PMID:10885747; IGI with Hoxb4 (occurs in vertebral column) PMID:10885747; IGI with Hoxb5 (occurs in vertebral column) PMID:10885747; 8 more | involved in, IEA
- Msx2 (msh homeobox 2): acts upstream of or within, IGI with Msx1 (occurs in forelimb) PMID:21465616; IGI with Msx1 (occurs in forearm) PMID:21465616; IGI with Msx1 (occurs in upper arm) PMID:21465616; IGI with Msx1 (occurs in hindlimb) PMID:21465616; 2 more
- Aldh1a2 (aldehyde dehydrogenase family 1, subfamily A2): acts upstream of or within, IMP (occurs in future spinal cord) PMID:15652703; IMP (occurs in rhombomere 3) PMID:15872003; IMP (occurs in rhombomere 4) PMID:15872003; IMP (occurs in rhombomere 5) PMID:15872003; 4 more
- Cdx4 (caudal type homeobox 4): acts upstream of or within, IGI with Cdx2 (occurs in embryo) PMID:19853565 | involved in, IEA
- Pds5a (PDS5 cohesin associated factor A): acts upstream of or within, IMP (part of embryonic skeletal system morphogenesis) PMID:19412548
- Cyp26a1 (cytochrome P450, family 26, subfamily a, polypeptide 1): acts upstream of or within, IGI with Cyp26c1 PMID:17067568; IMP PMID:17067568
- Hoxb8 (homeobox B8): acts upstream of or within, IMP (occurs in axial skeleton thoracic region) PMID:10559485; IGI with Hoxb1 (occurs in vertebral column) PMID:10885747; IGI with Hoxb2 (occurs in vertebral column) PMID:10885747; IGI with Hoxb3 (occurs in vertebral column) PMID:10885747; 9 more | involved in, IEA
- Tulp3 (TUB like protein 3): acts upstream of or within, IMP (occurs in limb) PMID:19334287
- Hoxd8 (homeobox D8): acts upstream of or within, IGI with Hoxb8 (occurs in thoracic vertebra) PMID:11311170; IGI with Hoxc8 (occurs in thoracic vertebra) PMID:11311170; IMP (occurs in thoracic vertebra) PMID:11311170 | involved in, IEA
- Hoxa5 (homeobox A5): acts upstream of or within, IMP (occurs in cervical vertebra) PMID:17417799; IMP (occurs in thoracic vertebra) PMID:17417799; IGI with Hoxb5 (occurs in rib) PMID:17626057; IGI with Hoxb5 (occurs in sternum) PMID:17626057; 25 more | involved in, IBA; IEA
- Hoxa10 (homeobox A10): acts upstream of or within, IGI with Hoxc10 (occurs in lumbar vertebra) PMID:12869760; IGI with Hoxc10 (occurs in pelvic girdle skeleton) PMID:12869760; IGI with Hoxc10 (occurs in sacral vertebra) PMID:12869760; IGI with Hoxd10 (occurs in lumbar vertebra) PMID:12869760; 2 more | involved in, IEA
- Acvr2b (activin receptor IIB): acts upstream of or within, IGI with Acvr2a PMID:10452853; IGI with Bmpr2 (occurs in vertebral column) PMID:15542835; IGI with Tgfbr1 (occurs in vertebral column) PMID:16845371; IGI with Tgfbr1 (occurs in rib cage) PMID:16845371; 7 more | involved in, IEA; ISO
- Ifitm1 (interferon induced transmembrane protein 1): acts upstream of or within, IMP (occurs in embryo) PMID:15857914
- Lhx1 (LIM homeobox protein 1): acts upstream of or within, IGI with Foxa2 (occurs in epiblast) PMID:10498685
- Celsr1 (cadherin, EGF LAG seven-pass G-type receptor 1): acts upstream of or within, IMP (occurs in hair follicle) PMID:18849982; IMP (occurs in hair) PMID:19357712 | involved in, IEA
- Hoxd3 (homeobox D3): acts upstream of or within, IMP (occurs in axial skeleton cervical region) PMID:7910549; IGI with Hoxa3 (occurs in axial skeleton cervical region) PMID:7913519; IMP (occurs in axial skeleton cervical region) PMID:7913519; IGI with Hoxa3 (occurs in cervical vertebra) PMID:9441667; 17 more | involved in, IBA; IEA
- Foxh1 (forkhead box H1): acts upstream of or within, IMP PMID:11358868
- Hoxc13 (homeobox C13): acts upstream of or within, IMP (occurs in tail vertebra) PMID:9420327
- Smad2 (SMAD family member 2): acts upstream of or within, IMP (occurs in extraembryonic visceral endoderm) PMID:11418863; IMP PMID:12842913; IMP (occurs in epiblast) PMID:9529255
- Hoxc10 (homeobox C10): acts upstream of or within, IGI with Hoxa10 (occurs in lumbar vertebra) PMID:12869760; IGI with Hoxa10 (occurs in pelvic girdle skeleton) PMID:12869760; IGI with Hoxa10 (occurs in sacral vertebra) PMID:12869760; IGI with Hoxd10 (occurs in lumbar vertebra) PMID:12869760; 2 more | involved in, IEA
- Hoxd4 (homeobox D4): acts upstream of or within, IGI with Hoxa4 (occurs in cervical vertebra) PMID:7628700; IMP (occurs in cervical vertebra) PMID:7750651 | involved in, IBA; IEA
- Gli2 (GLI-Kruppel family member GLI2): acts upstream of or within, IGI with Gli3 PMID:22841643
- Arc (activity regulated cytoskeletal-associated protein): acts upstream of or within, IMP (occurs in embryo) PMID:10727859
- Hoxa3 (homeobox A3): acts upstream of or within, IGI with Hoxd3 (occurs in cervical vertebral cartilage condensation) PMID:7913519; IGI with Hoxb3 (occurs in cervical vertebra) PMID:9441667; IGI with Hoxd3 (occurs in cervical vertebra) PMID:9441667 | involved in, IBA; IEA
- Gli3 (GLI-Kruppel family member GLI3): acts upstream of or within, IMP (occurs in hand) PMID:15315762; IGI with Gli2 PMID:22841643; IMP PMID:22841643
- Cdon (cell adhesion associated, oncogene regulated): acts upstream of or within, IMP (occurs in retina) PMID:19754878
- Pcgf2 (polycomb group ring finger 2): acts upstream of or within, IGI with Sf3b1 (occurs in axial skeleton) PMID:15741318; IMP (occurs in axial skeleton) PMID:8625838
- Cdx1 (caudal type homeobox 1): acts upstream of or within, IGI with Rarg (occurs in axial skeleton cervical region) PMID:11784046; IGI with Rarg (occurs in axial skeleton thoracic region) PMID:11784046; IMP (occurs in axial skeleton cervical region) PMID:11784046; IMP (occurs in axial skeleton thoracic region) PMID:11784046; 2 more | involved in, IEA
- Wnt3 (WNT family member 3): acts upstream of or within, IMP (occurs in embryo) PMID:10431240
- Hoxa7 (homeobox A7): acts upstream of or within, IGI with Hoxb7 (occurs in rib) PMID:9784603 | involved in, IBA; IEA
- Mllt3 (myeloid/lymphoid or mixed-lineage leukemia; translocated to, 3): acts upstream of or within, IMP (occurs in axial skeleton) PMID:12242306
- Msx1 (msh homeobox 1): acts upstream of or within, IGI with Msx2 (occurs in forelimb) PMID:21465616; IGI with Msx2 (occurs in forearm) PMID:21465616; IGI with Msx2 (occurs in upper arm) PMID:21465616; IGI with Msx2 (occurs in hindlimb) PMID:21465616; 2 more
- Ift88 (intraflagellar transport 88): acts upstream of or within, IMP PMID:12701101; IMP (occurs in limb) PMID:15930098
- Hoxd10 (homeobox D10): acts upstream of or within, IGI with Hoxd9 (occurs in sacral vertebra) PMID:10642795; IGI with Hoxa10 (occurs in lumbar vertebra) PMID:12869760; IGI with Hoxa10 (occurs in pelvic girdle skeleton) PMID:12869760; IGI with Hoxa10 (occurs in sacral vertebra) PMID:12869760; 3 more | involved in, IEA
- Emx2 (empty spiracles homeobox 2): acts upstream of or within, IMP (occurs in cerebral cortex) PMID:12196586; IGI with Pax6 (occurs in future midbrain) PMID:15917450; IGI with Pax6 (occurs in future forebrain) PMID:15917450
- Kif3a (kinesin family member 3A): acts upstream of or within, IMP PMID:10220415
- Tshz1 (teashirt zinc finger family member 1): acts upstream of or within, IMP (occurs in cervical vertebra) PMID:17586487; IMP (occurs in thoracic vertebra) PMID:17586487
- Gdf11 (growth differentiation factor 11): acts upstream of or within, IMP (occurs in trunk paraxial mesenchyme) PMID:10391213; IMP (occurs in tail paraxial mesenchyme) PMID:10391213; IMP PMID:23918385
- Hoxb1 (homeobox B1): acts upstream of or within, IGI with Hoxa1 (occurs in future hindbrain) PMID:10529420; IGI with Hoxb2 (occurs in vertebral column) PMID:10885747; IGI with Hoxb3 (occurs in vertebral column) PMID:10885747; IGI with Hoxb4 (occurs in vertebral column) PMID:10885747; 5 more
- Ring1 (ring finger protein 1): acts upstream of or within, IMP (occurs in axial skeleton) PMID:11060235; IGI with Yy1 (occurs in T10 vertebra) PMID:16624538; IMP (occurs in L1 vertebra) PMID:16624538; IMP (occurs in T8 vertebra) PMID:16624538
- Crkl (Crk like proto-oncogene, adaptor protein): acts upstream of or within, IGI with Tbx1 (occurs in 1st branchial pouch) PMID:16399080; IGI with Tbx1 (occurs in 2nd branchial pouch) PMID:16399080; IGI with Tbx1 (occurs in 3rd branchial pouch) PMID:16399080; IGI with Tbx1 (occurs in 4th branchial pouch) PMID:16399080
- Pbx1 (pre B cell leukemia homeobox 1): acts upstream of or within, IMP (occurs in 2nd branchial arch) PMID:11566859
- Apc (APC, WNT signaling pathway regulator): acts upstream of or within, IMP PMID:12645927
- Neurod1 (neurogenic differentiation 1): acts upstream of or within, IMP (occurs in cerebellum) PMID:16368089
- Cfc1 (cryptic, EGF-CFC family member 1): acts upstream of or within, IGI with Otx2 (occurs in embryo ectoderm) PMID:11412024
- Rarg (retinoic acid receptor, gamma): acts upstream of or within, IGI with Cdx1 (occurs in axial skeleton cervical region) PMID:11784046; IGI with Cdx1 (occurs in axial skeleton thoracic region) PMID:11784046; IMP (occurs in C2 vertebra) PMID:11784046; IMP (occurs in axial skeleton) PMID:8388780
- Hoxc5 (homeobox C5): acts upstream of or within, IGI with Hoxa5 (occurs in rib) PMID:17626057; IGI with Hoxa5 (occurs in sternum) PMID:17626057; IGI with Hoxa5 (occurs in C3 vertebra) PMID:17626057; IGI with Hoxa5 (occurs in C4 vertebra) PMID:17626057; 14 more | involved in, IBA; IEA
- Fuz (fuzzy planar cell polarity protein): acts upstream of or within, IMP (occurs in forelimb bud) PMID:19877275
- Scmh1 (Scm polycomb group homolog 1): acts upstream of or within, IMP (occurs in vertebral column) PMID:17215307
- Zic3 (zinc finger protein of the cerebellum 3): acts upstream of or within, IGI with Nodal (occurs in tail neural tube) PMID:16496285; IGI with Nodal (occurs in brain) PMID:16496285
- Hipk2 (homeodomain interacting protein kinase 2): acts upstream of or within, IGI with Hipk2 (occurs in neural tube) PMID:16537918; IGI with Hipk2 (occurs in rhombomere 6) PMID:16537918
- Celsr2 (cadherin, EGF LAG seven-pass G-type receptor 2): involved in, IEA
- Otx1 (orthodenticle homeobox 1): acts upstream of or within, IGI with Otx2 (occurs in midbrain) PMID:15105370
- Smad4 (SMAD family member 4): acts upstream of or within, IMP (occurs in embryo) PMID:15215210
- Hoxa9 (homeobox A9): acts upstream of or within, IGI with Hoxb9 (occurs in rib) PMID:17626057; IGI with Hoxb9 (occurs in sternum) PMID:17626057; IGI with Hoxb9 (occurs in L1 vertebra) PMID:17626057; IGI with Hoxb9 (occurs in L2 vertebra) PMID:17626057; 18 more | involved in, IBA; IEA
- Hhex (hematopoietically expressed homeobox): involved in, IMP PMID:16936074
- Sfrp1 (secreted frizzled-related protein 1): acts upstream of or within, IGI with Sfrp2 (occurs in embryo) PMID:16467359
- Hoxb3 (homeobox B3): acts upstream of or within, IGI with Hoxb1 (occurs in vertebral column) PMID:10885747; IGI with Hoxb2 (occurs in vertebral column) PMID:10885747; IGI with Hoxb4 (occurs in vertebral column) PMID:10885747; IGI with Hoxb5 (occurs in vertebral column) PMID:10885747; 6 more | involved in, IBA; IEA
- Grsf1 (G-rich RNA sequence binding factor 1): acts upstream of or within, IMP (occurs in embryo) PMID:15857914
- Otx2 (orthodenticle homeobox 2): acts upstream of or within, IGI with Cfc1 (occurs in embryo ectoderm) PMID:11412024; IMP (occurs in midbrain) PMID:12652306; IMP PMID:9501024
- Hoxc4 (homeobox C4): acts upstream of or within, IMP (occurs in cervical vertebra) PMID:8626021; IMP (occurs in thoracic vertebra) PMID:8626021; IMP (occurs in thoracic vertebra) PMID:8660891 | involved in, IBA; IEA
- Hoxc8 (homeobox C8): acts upstream of or within, IGI with Hoxb8 (occurs in thoracic vertebra) PMID:11311170; IGI with Hoxd8 (occurs in thoracic vertebra) PMID:11311170; IMP (occurs in thoracic vertebra) PMID:11311170 | involved in, IEA
- Tgfbr1 (transforming growth factor, beta receptor I): acts upstream of or within, IGI with Acvr2b (occurs in rib) PMID:16845371; IGI with Acvr2b (occurs in vertebra) PMID:16845371
- Zbtb16 (zinc finger and BTB domain containing 16): acts upstream of or within, IMP (occurs in embryo) PMID:10835630; IMP (occurs in axial skeleton) PMID:10835630
- Yy1 (YY1 transcription factor): acts upstream of or within, IGI with Ring1 (occurs in T10 vertebra) PMID:16624538; IMP (occurs in axial skeleton) PMID:16624538; IMP (occurs in L1 vertebra) PMID:16624538; IMP (occurs in T8 vertebra) PMID:16624538
- Sfrp2 (secreted frizzled-related protein 2): acts upstream of or within, IGI with Sfrp1 (occurs in embryo) PMID:16467359
- Hoxc9 (homeobox C9): acts upstream of or within, IGI with Hoxa9 (occurs in rib) PMID:17626057; IGI with Hoxa9 (occurs in sternum) PMID:17626057; IGI with Hoxa9 (occurs in L1 vertebra) PMID:17626057; IGI with Hoxa9 (occurs in L2 vertebra) PMID:17626057; 16 more | involved in, IBA; IEA
- Hoxb9 (homeobox B9): acts upstream of or within, IGI with Hoxb1 (occurs in vertebral column) PMID:10885747; IGI with Hoxb2 (occurs in vertebral column) PMID:10885747; IGI with Hoxb3 (occurs in vertebral column) PMID:10885747; IGI with Hoxb4 (occurs in vertebral column) PMID:10885747; 24 more | involved in, IBA; IEA
- Htt (huntingtin): acts upstream of or within, IMP (occurs in primitive streak) PMID:16109169
- Alx4 (aristaless-like homeobox 4): acts upstream of or within, IMP (occurs in limb digit) PMID:9374397; IGI with Alx1 (occurs in hand) PMID:9847249; IGI with Alx1 (occurs in foot) PMID:9847249; IMP (occurs in hand) PMID:9847249; 1 more
- Hoxc6 (homeobox C6): acts upstream of or within, IGI with Hoxa6 (occurs in rib) PMID:17626057; IGI with Hoxa6 (occurs in sternum) PMID:17626057; IGI with Hoxa6 (occurs in C6 vertebra) PMID:17626057; IGI with Hoxa6 (occurs in C7 vertebra) PMID:17626057; 16 more | involved in, IBA; IEA
- Vangl2 (VANGL planar cell polarity 2): acts upstream of or within, IMP (occurs in hair follicle) PMID:18849982
- Wnt5a (WNT family member 5A): acts upstream of or within, IMP (occurs in female reproductive system) PMID:15073149; IMP (occurs in tail) PMID:19795512
- Hoxb5 (homeobox B5): acts upstream of or within, IGI with Hoxb1 (occurs in vertebral column) PMID:10885747; IGI with Hoxb2 (occurs in vertebral column) PMID:10885747; IGI with Hoxb3 (occurs in vertebral column) PMID:10885747; IGI with Hoxb4 (occurs in vertebral column) PMID:10885747; 24 more | involved in, IBA; IEA
- Smo (smoothened, frizzled class receptor): acts upstream of or within, IMP (occurs in trunk mesenchyme) PMID:22987639; IMP (occurs in limb) PMID:22987639
- Pcsk5 (proprotein convertase subtilisin/kexin type 5): involved in, IMP PMID:18519639; ISO
- Shh (sonic hedgehog signaling molecule): acts upstream of or within, IMP PMID:11118883
- Cer1 (cerberus 1, DAN family BMP antagonist): acts upstream of or within, IDA PMID:9501024
- Bmpr2 (bone morphogenetic protein receptor type 2): acts upstream of or within, IMP PMID:10772805; IGI with Acvr2b (occurs in vertebral column) PMID:15542835

Genes annotated directly: involved in, IBA (12):
Hes6, Bhlhe40, Heyl, Hes3, Hes7, Hes1, Bhlhe41, Hes5, Hey2, Hes2, Helt, Hey1

Further genes annotated to more specific terms (108):
Sema3c Six3 Pax1 Rbpj Fgf8 Rnf2 Foxc2 Ttn Dll1 Myf6 Foxc1 Tcf7l1 Ldb1 Psen1 Smad3 Plxna2 Lef1 Gpc3 Bmp4 Wnt8a Prkdc Dll3 Frs2 Bmp2 Six2
Tdrd1 Nkx3-1 Nle1 Myf5 Ror2 Wls Lefty1 Psen2 Notch1 Msgn1 Ski Trp53 Med12 Xrcc2 Meox2 Tbx18 Krit1 Aurka Tifab Tbx3 Sox17 Tcap Taf10 Zeb2 Foxf1
Dand5 En1 Tmed2 Mib1 Srf Pcsk6 Kdm2b Tbx6 Gdf3 Axin2 Ssbp3 Wt1 Fezf2 Crb2 Mesp1 Epb41l5 Fezf1 Ppp2r3a Fzd5 Bmi1 Prickle1 Tdrkh Ripply2 Nrarp Mesp2
Pofut1 Nckap1 Ddit3 Ctnnb1 Cobl Kat2a Gbx2 Atp6ap2 Tasor Pcdh8 Pld6 Gata4 Neurog1 Dkk1 Ripply1 Atm Cripto Poglut1 Wnt1 Pgap1 Nog Lfng Abi1 Palb2 Meox1
Tdrd6 Lefty2 Ets2 Foxb1 Tdrd7 Kdm6a Ep300 Tdrd5

Identifier: GO:0009952
Parent terms: is a regionalization
Child terms with annotated genes: somitogenesis (71); thorax and anterior abdomen determination (3); compartment pattern specification (4); anterior/posterior axis specification (64); spinal cord anterior/posterior patterning (1); forebrain anterior/posterior pattern specification (4); rostrocaudal neural tube patterning (14); neural plate anterior/posterior regionalization (4); embryonic heart tube anterior/posterior pattern specification (3)
